Organism: Mus musculus
Source: Enrichr library MGI Mammalian Phenotype 2017
Set type: genes associated with a phenotype

Genes (13):
Kit, Trp73, Eef2k, Gnrhr, Gadd45g, Mcm9, Fshr, Kif18a, Ranbp9, Pin1, Csf1, Fmr1, CCDC169-SOHLH2

Gene list: MP:0008871 abnormal ovarian follicle number
